# negative regulation of intrinsic apoptotic signaling pathway

Organism: Caenorhabditis elegans
Source: Gene Ontology annotations
Aspect: biological process
Evidence codes: IBA biological aspect of ancestor

Any process that stops, prevents or reduces the frequency, rate or extent of intrinsic apoptotic signaling pathway.

Genes annotated directly (1):
- uri-1 (Unconventional prefoldin RPB5 interactor): involved in, IBA

Further genes annotated to more specific terms (9):
- skr-7 (Skp1-related protein)
- sek-1 (Dual specificity mitogen-activated protein kinase kinase sek-1)
- skr-1 (Skp1-related protein)
- rbx-1 (RING-box protein 1)
- djr-1.2 (Glutathione-independent glyoxalase DJR-1.2)
- djr-1.1 (Glutathione-independent glyoxalase DJR-1.1)
- pmk-1 (Mitogen-activated protein kinase pmk-1)
- lrk-1 (Leucine-rich repeat serine/threonine-protein kinase 1)
- rpm-1 (E3 ubiquitin-protein ligase rpm-1)

Identifier: GO:2001243
Synonyms: negative regulation of intrinsic apoptotic pathway; negative regulation of intrinsic apoptotic signalling pathway; negative regulation of mitochondrial-mediated apoptotic pathway
Parent terms: is a negative regulation of intracellular signal transduction; is a negative regulation of apoptotic signaling pathway; is a regulation of intrinsic apoptotic signaling pathway
Regulates: negatively regulates intrinsic apoptotic signaling pathway
Child terms with annotated genes: negative regulation of oxidative stress-induced intrinsic apoptotic signaling pathway (2); negative regulation of intrinsic apoptotic signaling pathway in response to DNA damage (4); negative regulation of endoplasmic reticulum stress-induced intrinsic apoptotic signaling pathway (3)
